channel activity
Canis lupus familiaris, Gene Ontology annotations

Enables the energy-independent facilitated diffusion of a solute through a transmembrane aqueous pore or channel. Stereospecificity is not exhibited but this transport may be specific for a particular molecular species or class of molecules.

Identifier: GO:0015267
Synonyms: channel/pore class transporter activity; nonselective channel activity
Parent terms: is a passive transmembrane transporter activity
Child terms with annotated genes: monoatomic ion channel activity (443); ammonium channel activity (6); water channel activity (12); glycerol channel activity (5); methylammonium channel activity (1); urea channel activity (2); wide pore channel activity (34); gated channel activity (295); narrow pore channel activity (16); hydrogen peroxide channel activity (3); bicarbonate channel activity (2)
Aspect: molecular function
Further genes annotated only to more specific terms: 464
Evidence codes: IBA biological aspect of ancestor; IEA electronic annotation

Genes annotated directly (2):
- BOK (BCL2 family apoptosis regulator BOK): enables, IBA
- BCL2L2 (BCL2 like 2): enables, IBA

Genes annotated directly: enables, IEA (30):
A0A8I3S379, ANO9, AQP1, AQP10, AQP11, AQP12, AQP2, AQP3, AQP4, AQP6, AQP7, AQP8, AQP9, BAX, BEST1, BEST2, BEST3, BEST4, CHRNB1, CHRNG, CLDN17, MIP, PANX1, PANX2, PANX3,
PKD2, RHAG, RHBG, RHCG, TRPA1

Genes annotated directly: enables, IBA; IEA (4):
BCL2, MCL1, MPV17, BCL2A1
